# poly(U) RNA binding

Organism: Bos taurus
Source: Gene Ontology annotations
Aspect: molecular function
Evidence codes: IEA electronic annotation

Binding to a sequence of uracil residues in an RNA molecule.

Genes annotated directly: enables, IEA (8):
ATXN1 DAZAP1 DIS3L2 MCRS1 MSI2 PABPC1 PNPT1 RBM11

Identifier: GO:0008266
Synonyms: poly(U) binding
Parent terms: is a poly-pyrimidine tract binding
